Organism: Caenorhabditis elegans
Source: Gene Ontology annotations
Aspect: molecular function
Evidence codes: ISS sequence or structural similarity

Genes annotated directly (1):
- ced-12 (Cell death abnormality protein 12): enables, ISS PMID:11595183

GO term: guanyl nucleotide exchange factor activator activity
Binds to and increases the activity of a guanyl nucleotide exchange factor.
Identifier: GO:0160124
Parent terms: is a enzyme activator activity
